Set: Insulin-like growth factor 1 resistance to
Species: Homo sapiens
Database: Enrichr library Rare Diseases AutoRIF ARCHS4 Predictions
Set type: genes associated with a disease
Resource: https://amp.pharm.mssm.edu/geneshot/

Genes (200):
ABCC1, ABCD1, ACSL1, ADORA2A, AMPD3, ANO6, ANXA11, AP5B1, APH1A, APOL6, AQP9, ARAP1, ARHGAP31, ARHGEF11, ARHGEF2, ATP13A3, B4GALT5, BCL3, BCL6, CCR1, CCR5, CCRL2, CD68, CEBPB, CHMP4B,
CHPF2, CHST15, CLCN7, CMTR1, CREG1, CTDSP1, CTSA, CTSD, CTSS, CTSZ, CYP27A1, DENND5A, DHX58, DNM2, DRAM1, EHBP1L1, EHD1, ELF4, ELL, EMILIN2, FBRS, FCGRT, FLII, FOSL2, FURIN,
GAA, GAK, GBP2, GNAI2, GNS, GPR84, GRAMD1A, GRINA, GRN, H6PD, HCK, HELZ2, HEXB, HLA-A, ICAM1, IER3, IFNGR2, IGF2R, IL13RA1, ISY1-RAB43, ITGAX, KHNYN, KLF13, LAMP1, LASP1,
LILRB2, LILRB3, LITAF, LRP1, LRP10, LYN, MAN2B1, MAP2K3, MAPKAPK2, MBD2, MCL1, METRNL, MGAT1, MMP19, MOB3C, MOGS, MVP, MYH9, MYO9B, N4BP1, NADK, NAGLU, NAMPT, NCF2, NFKB1,
NFKB2, NINJ1, NOD2, NPL, NUCB1, OGFR, OGFRL1, OSCAR, PACSIN2, PARP10, PARP14, PBX2, PFKFB3, PICALM, PIK3AP1, PIK3R5, PILRA, PIM3, PLAUR, PLEKHM2, PLEKHO2, PNPLA6, PPP1R18, PRKCD, PSAP,
PTPN1, PXDC1, RAB35, RAB5C, RAPGEF1, RELB, RIPK1, RNF19B, RRBP1, RXRA, SBNO2, SDF4, SECTM1, SEPTIN9, SIGLEC1, SIGLEC9, SIRPA, SLC15A3, SLC6A6, SNX9, SOCS3, SOD2, SPHK1, SPSB1, SQOR,
SRC, STAT3, STAT6, STK40, STOM, STX11, SUN2, SUPT6H, SUSD6, SZRD1, TAP1, TBC1D2B, TCIRG1, TEP1, TFE3, TGFBR2, TGOLN2, TICAM1, TLN1, TLR2, TLR4, TLR8, TMBIM1, TMEM127, TMEM63B,
TNFAIP2, TNFRSF14, TNFRSF1A, TNFRSF1B, TNIP1, TNS3, TOM1, TPCN1, TPP1, TRAF1, TRAPPC10, TRIM25, TRIP10, TYMP, UNC93B1, UPF1, USF2, USP12, VASP, WDR1, WDR81, ZC3H12A, ZDHHC5, ZNF710, ZNFX1
